Organism: Homo sapiens
Source: miEAA, GO Annotations indirect mature

microRNAs (134):
- hsa-miR-665
- hsa-miR-345-5p
- hsa-miR-30b-3p
- hsa-miR-302b-5p
- hsa-miR-6516-5p
- hsa-miR-4793-3p
- hsa-miR-4637
- hsa-miR-7152-5p
- hsa-miR-15a-5p
- hsa-miR-199b-5p
- hsa-miR-3614-5p
- hsa-miR-302d-5p
- hsa-miR-3192-5p
- hsa-miR-7159-3p
- hsa-miR-7106-5p
- hsa-miR-34b-3p
- hsa-miR-1236-3p
- hsa-miR-3156-3p
- hsa-miR-6499-3p
- hsa-miR-6823-3p
- hsa-miR-6086
- hsa-miR-500b-3p
- hsa-miR-6849-3p
- hsa-miR-8485
- hsa-miR-6884-5p
- hsa-miR-193a-5p
- hsa-miR-4715-5p
- hsa-miR-3200-5p
- hsa-miR-3685
- hsa-miR-339-5p
- hsa-miR-877-3p
- hsa-miR-6807-5p
- hsa-miR-4257
- hsa-miR-149-3p
- hsa-miR-548c-3p
- hsa-miR-1285-3p
- hsa-miR-373-5p
- hsa-miR-548al
- hsa-miR-7703
- hsa-miR-1266-3p
- hsa-miR-7160-5p
- hsa-miR-377-5p
- hsa-miR-3187-5p
- hsa-miR-2276-5p
- hsa-miR-4301
- hsa-miR-212-3p
- hsa-miR-6895-3p
- hsa-miR-485-5p
- hsa-miR-4649-3p
- hsa-miR-455-3p
- hsa-miR-3613-3p
- hsa-miR-940
- hsa-miR-1292-3p
- hsa-miR-5699-3p
- hsa-miR-1228-3p
- hsa-miR-3612
- hsa-miR-6780a-5p
- hsa-miR-612
- hsa-miR-6512-3p
- hsa-miR-1273h-5p
- hsa-miR-6860
- hsa-miR-642a-5p
- hsa-miR-4537
- hsa-miR-372-5p
- hsa-miR-6779-5p
- hsa-miR-6827-3p
- hsa-miR-155-3p
- hsa-miR-5003-5p
- hsa-miR-196a-3p
- hsa-miR-6893-5p
- hsa-miR-4728-5p
- hsa-miR-1252-5p
- hsa-miR-7114-3p
- hsa-miR-513a-3p
- hsa-miR-3689b-3p
- hsa-miR-1827
- hsa-miR-2467-3p
- hsa-miR-4755-3p
- hsa-miR-6732-3p
- hsa-miR-10a-5p
- hsa-miR-6883-5p
- hsa-miR-532-3p
- hsa-miR-647
- hsa-miR-129-5p
- hsa-miR-5006-5p
- hsa-miR-192-5p
- hsa-miR-222-3p
- hsa-miR-6720-5p
- hsa-let-7f-5p
- hsa-miR-661
- hsa-miR-766-3p
- hsa-miR-6777-3p
- hsa-miR-3929
- hsa-miR-552-5p
- hsa-miR-371b-5p
- hsa-miR-6511a-5p
- hsa-miR-8068
- hsa-miR-6785-5p
- hsa-miR-181a-2-3p
- hsa-miR-6892-3p
- hsa-miR-508-5p
- hsa-miR-4445-3p
- hsa-miR-6818-3p
- hsa-miR-498-5p
- hsa-miR-1910-3p
- hsa-miR-16-5p
- hsa-miR-593-3p
- hsa-miR-6842-3p
- hsa-miR-650
- hsa-miR-371a-5p
- hsa-miR-4421
- hsa-miR-324-5p
- hsa-miR-4478
- hsa-miR-6799-5p
- hsa-miR-5189-5p
- hsa-miR-891b
- hsa-miR-4684-5p
- hsa-miR-148b-3p
- hsa-miR-6500-3p
- hsa-miR-100-3p
- hsa-miR-939-3p
- hsa-miR-6808-5p
- hsa-miR-10b-5p
- hsa-miR-215-5p
- hsa-miR-146b-5p
- hsa-miR-3689a-3p
- hsa-miR-340-3p
- hsa-miR-3689c
- hsa-miR-4722-5p
- hsa-miR-199a-5p
- hsa-miR-2114-3p
- hsa-miR-4252
- hsa-miR-1180-5p
- hsa-miR-616-5p

microRNA set: cellular response to gonadotropin stimulus (GO:0071371)
